Organism: Homo sapiens
Source: miEAA, miRTarBase mature

microRNAs (28):
- hsa-miR-182-5p
- hsa-miR-192-5p
- hsa-miR-215-5p
- hsa-miR-34b-3p
- hsa-miR-3614-5p
- hsa-miR-3689d
- hsa-miR-378a-5p
- hsa-miR-3929
- hsa-miR-4254
- hsa-miR-4478
- hsa-miR-455-3p
- hsa-miR-4649-3p
- hsa-miR-4722-5p
- hsa-miR-4768-3p
- hsa-miR-490-3p
- hsa-miR-493-3p
- hsa-miR-510-5p
- hsa-miR-512-5p
- hsa-miR-619-3p
- hsa-miR-6499-3p
- hsa-miR-6500-3p
- hsa-miR-6516-5p
- hsa-miR-6808-5p
- hsa-miR-6851-5p
- hsa-miR-6893-5p
- hsa-miR-7160-5p
- hsa-miR-7854-3p
- hsa-miR-940

microRNA set: BRIP1
